RBM10
Homo sapiens, miEAA, miRTarBase mature

microRNAs (8):
- hsa-miR-1226-3p
- hsa-miR-186-5p
- hsa-miR-20a-5p
- hsa-miR-222-3p
- hsa-miR-324-3p
- hsa-miR-615-3p
- hsa-miR-92a-3p
- hsa-miR-92b-3p
